microRNA set: CCDC144A
Species: Homo sapiens
Database: miEAA, NPInter mature

microRNAs (10):
hsa-miR-545-3p, hsa-miR-29b-1-5p, hsa-miR-200b-3p, hsa-miR-3120-3p, hsa-miR-335-3p, hsa-miR-200c-3p, hsa-miR-429, hsa-miR-450b-3p, hsa-miR-579-3p, hsa-miR-494-3p
